Organism: Macaca mulatta
Source: Gene Ontology annotations
Aspect: biological process
Evidence codes: IEA electronic annotation

Genes annotated directly (1):
- VPS4B (vacuolar protein sorting 4 homolog B): involved in, IEA

Further genes annotated to more specific terms (27):
KIF2A GSN CFL1 KIF18A TWF1 KIF24 STMN2 STMN3 WDR1 KATNB1 KIF2C TLR9 DSTN NCKAP5 KIF19 VIL1 KIF2B MICAL3 CCSAP MICAL1 STMN4 MICAL2 NCKAP5L KIF18B STMND1
STMN1 CFL2

GO term: protein depolymerization
The process in which protein polymers, compounds composed of a large number of component monomers, are broken down. Depolymerization occurs by the successive removal of monomers from an existing poly- or oligomeric protein.
Identifier: GO:0051261
Synonyms: protein polymer breakdown; protein polymer catabolic process; protein polymer catabolism; protein polymer degradation
Parent terms: is a protein-containing complex disassembly
Child terms with annotated genes: microtubule depolymerization (16); actin filament depolymerization (11)
